Disease: familial melanoma
Species: Xenopus tropicalis
Database: Alliance of Genome Resources disease annotations
Identifier: DOID:6846
Synonyms: CMM; DNS; hereditary cutaneous melanoma; hereditary dysplastic nevus syndrome; MLM
Parent terms: is a melanoma; is a skin melanoma
Evidence codes: IEA electronic annotation

Associated genes (9):
- braf (B-Raf proto-oncogene, serine/threonine kinase): implicated via orthology, IEA based on BRAF (Hsa)
- cdk4 (cyclin-dependent kinase 4): implicated via orthology, IEA based on CDK4 (Hsa)
- cdkn2b (cyclin-dependent kinase inhibitor 2B): implicated via orthology, IEA based on CDKN2A (Hsa)
- mc1r (melanocortin 1 receptor): implicated via orthology, IEA based on MC1R (Hsa)
- mitf (melanocyte inducing transcription factor): implicated via orthology, IEA based on MITF (Hsa)
- pot1 (protection of telomeres 1): implicated via orthology, IEA based on POT1 (Hsa)
- stk11 (serine/threonine kinase 11): implicated via orthology, IEA based on STK11 (Hsa)
- tert (telomerase reverse transcriptase): implicated via orthology, IEA based on TERT (Hsa)
- xrcc3 (X-ray repair complementing defective repair in Chinese hamster cells 3): implicated via orthology, IEA based on XRCC3 (Hsa)
